microRNA set: positive regulation of hydrolase activity
Species: Homo sapiens
Database: miEAA, miRPathDB GO Biological process mature

microRNAs (30):
- hsa-miR-34a-5p
- hsa-miR-27a-5p
- hsa-miR-106a-5p
- hsa-miR-22-3p
- hsa-miR-203a-3p
- hsa-miR-17-5p
- hsa-miR-20a-5p
- hsa-miR-199a-5p
- hsa-miR-126-3p
- hsa-miR-182-5p
- hsa-miR-378b
- hsa-miR-125a-5p
- hsa-miR-106b-5p
- hsa-miR-206
- hsa-miR-378a-3p
- hsa-miR-487b-3p
- hsa-miR-20b-5p
- hsa-miR-200c-3p
- hsa-let-7g-3p
- hsa-miR-200b-3p
- hsa-miR-138-5p
- hsa-miR-1-3p
- hsa-miR-214-3p
- hsa-miR-21-5p
- hsa-miR-133a-5p
- hsa-miR-29b-3p
- hsa-miR-205-5p
- hsa-miR-133b
- hsa-miR-29a-3p
- hsa-miR-429
